GTEx eQTL 2025
Organism: Homo sapiens
Source: Harmonizome
Significance values for all gene-SNP pairs testing likelihood that SNP affects gene expression

## chr13_73542254_C_T_b38
SNP on Chromosome 13 (Genotype Tissue Expression, rs9530201)
Genes: KLF5

## chr22_19962121_G_C_b38
SNP on Chromosome 22 (Genotype Tissue Expression, rs3810595)
Genes: COMT

## chr4_1683484_T_C_b38
SNP on Chromosome 4 (Genotype Tissue Expression, rs798726)
Genes: FAM53A

## chr4_789526_A_G_b38
SNP on Chromosome 4 (Genotype Tissue Expression, rs3775142)
Genes: PCGF3

## chr6_99508684_T_C_b38
SNP on Chromosome 6 (Genotype Tissue Expression, rs7744845)
Genes: USP45

## chr19_34655880_G_C_b38
SNP on Chromosome 19 (Genotype Tissue Expression, rs12984680)
Genes: ZNF302

## chr7_44492295_C_G_b38
SNP on Chromosome 7 (Genotype Tissue Expression, rs73107430)
Genes: NUDCD3

## chr6_28334336_C_T_b38
SNP on Chromosome 6 (Genotype Tissue Expression, rs16893973)
Genes: ZKSCAN2

## chr7_100348762_C_G_b38
SNP on Chromosome 7 (Genotype Tissue Expression, rs113979344)
Genes: PILRB, PILRA

## chr22_19972675_G_C_b38
SNP on Chromosome 22 (Genotype Tissue Expression, rs71313932)
Genes: ARVCF

## chr19_3198288_T_C_b38
SNP on Chromosome 19 (Genotype Tissue Expression, rs311619)
Genes: NCLN

## chr2_238236028_C_G_b38
SNP on Chromosome 2 (Genotype Tissue Expression, rs72976083)
Genes: HES6

## chr5_6606210_T_C_b38
SNP on Chromosome 5 (Genotype Tissue Expression, rs6555403)
Genes: NSUN2

## chr2_173284673_C_T_b38
SNP on Chromosome 2 (Genotype Tissue Expression, rs6650777)
Genes: CDCA7

## chr5_55307710_C_T_b38
SNP on Chromosome 5 (Genotype Tissue Expression, rs146206931)
Genes: DHX29

## chr17_73639565_T_C_b38
SNP on Chromosome 17 (Genotype Tissue Expression, rs62063639)
Genes: SDK2

## chr17_35239732_T_C_b38
SNP on Chromosome 17 (Genotype Tissue Expression, rs7211661)
Genes: SLFN5

## chr2_241571364_T_C_b38
SNP on Chromosome 2 (Genotype Tissue Expression, rs6754085)
Genes: BOK

## chr7_123404512_C_T_b38
SNP on Chromosome 7 (Genotype Tissue Expression, rs10226746)
Genes: CADPS2

## chr9_20599427_C_T_b38
SNP on Chromosome 9 (Genotype Tissue Expression, rs636100)
Genes: MLLT3

## chr17_546207_A_G_b38
SNP on Chromosome 17 (Genotype Tissue Expression, rs4968139)
Genes: VPS53

## chr6_33080765_C_T_b38
SNP on Chromosome 6 (Genotype Tissue Expression, rs1042121)
Genes: HLA-DRB3

## chr4_165271_A_G_b38
SNP on Chromosome 4 (Genotype Tissue Expression, rs6842197)
Genes: ZNF718

## chr4_76644796_T_G_b38
SNP on Chromosome 4 (Genotype Tissue Expression, rs10003456)
Genes: SHROOM3

## chr8_70672934_T_C_b38
SNP on Chromosome 8 (Genotype Tissue Expression, rs13271442)
Genes: XKR9

## chr5_1803050_C_G_b38
SNP on Chromosome 5 (Genotype Tissue Expression, rs3776152)
Genes: MRPL36

## chr11_68911166_C_T_b38
SNP on Chromosome 11 (Genotype Tissue Expression, rs583182)
Genes: MRPL21, IGHMBP2

## chr2_200889340_T_C_b38
SNP on Chromosome 2 (Genotype Tissue Expression, rs7559150)
Genes: PPIL3

## chr4_40783487_G_GA_b38
SNP on Chromosome 4 (Genotype Tissue Expression, rs35977986)
Genes: NSUN7

## chr8_70778944_C_T_b38
SNP on Chromosome 8 (Genotype Tissue Expression, rs201801376)
Genes: XKR9

